Curated Gene Ontology annotations of one organism
Evidence codes: ISS sequence or structural similarity

5'-3' RNA polymerase activity (molecular function, GO:0034062)
- rpoC1 (DNA-directed RNA polymerase subunit gamma): enables, ISS

Organism: Synechococcus sp. WH 8103
